# cardiocyte differentiation

Organism: Homo sapiens
Source: Gene Ontology annotations
Aspect: biological process
Evidence codes: IDA direct assay; IEA electronic annotation; IMP mutant phenotype; NAS non-traceable author statement

The process in which a relatively unspecialized cell acquires the specialized structural and/or functional features of a cell that will form part of the cardiac organ of an individual.

Genes annotated directly (2):
- BMP2 (bone morphogenetic protein 2): acts upstream of or within, IDA PMID:15110716 | involved in, IMP PMID:19736317
- MYOCD (myocardin): involved in, NAS PMID:12640126; IEA

Further genes annotated to more specific terms (96):
EDNRA, MIR23A, CALR, INHBA, SPRY1, NRG1, NEBL, BMP10, MIR195, SHOX2, NRAP, ALPK2, PRICKLE1, SRF, TBX2, WT1, TBX5, VEGFA, SIK1, TGFBR3, TCAP, JAG1, ECE2, FOLR1, BMPR1A,
KDM6B, PITX2, CXADR, MIR199A1, MIR21, CDK1, OBSL1, MAML1, ACTC1, TTN, PDLIM5, EDN1, VCAM1, REST, MIR24-1, ALPK3, GATA6, CARMN, SIRT6, NOTCH1, MESP1, AKAP13, ACVR1, MIR19B1, LRRC10,
PROX1, PLEC, CACYBP, HEY2, BMP4, PDCD4, MYLK3, TBX3, NKX2-5, FHL2, MYH6, EEF1AKMT4-ECE2, TBXT, SLC8A1, FHOD3, WNT3A, CDC42, TGFB2, GATA4, RBPJ, TBX18, ASB2, SOX18, PDGFRA, CBY1,
ADPRHL1, SMAD4, MYL2, MEIS1, NEB, HAND2, CCNB1, MEF2C, POU5F1, MTOR, CSRP3, GREM1, MYH11, IRX3, NPPA, PDGFRB, SOX17, NKX2-6, ACTN2, SORBS2, ISL1

Identifier: GO:0035051
Synonyms: cardiac cell differentiation; heart cell differentiation
Parent terms: is a cell differentiation; part of heart development
Child terms with annotated genes: cardiac septum cell differentiation (3); cardiac endothelial cell differentiation (6); cardioblast differentiation (12); cardiac cell development (58); cardiac muscle cell differentiation (70); cardiac cell fate commitment (10); cardiac fibroblast cell differentiation (5); cardiac neuron differentiation (1); cardiac vascular smooth muscle cell differentiation (5); cardiac neural crest cell differentiation involved in heart development (7); endocardial cushion cell differentiation (2)
